Compounds and their targets, Probes & Drugs
Organism: Homo sapiens

PD158457: DPP4 (biochemical pActivity 7.05)
PD004227: DPP4 (biochemical pActivity 7.08)
PD005216: DPP4 (biochemical pActivity 7.16)
PD005683: DPP4 (biochemical pActivity 7.17)
PD005689: DPP4 (biochemical pActivity 7.19)
PD129366: DPP4 (biochemical pActivity 7.27; cellular pActivity 7.96); DPP9 (biochemical pActivity 6.53); DPP8 (biochemical pActivity 5.91)
PD005472: DPP4 (biochemical pActivity 7.38)
PD129382: DPP4 (biochemical pActivity 7.44)
PD005652: DPP4 (biochemical pActivity 7.5)
DPP-728: DPP4 (biochemical pActivity 7.57); DPP7 (biochemical pActivity 4.58); DPP8 (biochemical pActivity 5.34)
PD129864: DPP4 (biochemical pActivity 7.58)
PD006124: DPP4 (biochemical pActivity 7.6); DPP7 (biochemical pActivity 4.6)
PD006113: DPP4 (biochemical pActivity 7.6); DPP9 (biochemical pActivity 4.42); DPP8 (biochemical pActivity 4.52)
PD005993: DPP4 (biochemical pActivity 7.64)
PD006133: DPP4 (biochemical pActivity 7.68); FAP (biochemical pActivity 4.22)
US8470836, 5: DPP4 (biochemical pActivity 7.77)
PD005761: DPP4 (biochemical pActivity 7.8)
PD004303: DPP4 (biochemical pActivity 7.89); CYP3A4 (biochemical pActivity 5.7)
PD005709: DPP4 (biochemical pActivity 7.92)
US8470836, 6: DPP4 (biochemical pActivity 8.0)
PD005429: DPP4 (biochemical pActivity 8.1)
FE 999011: DPP4 (biochemical pActivity 8.12); DPP9 (biochemical pActivity 4.72); DPP8 (biochemical pActivity 6.92)
PD005341: DPP4 (biochemical pActivity 8.17)
US8470836, 8: DPP4 (biochemical pActivity 8.22)
PD005572: DPP4 (biochemical pActivity 8.28)
US8470836, 2: DPP4 (biochemical pActivity 8.3)
PD004972: DPP4 (biochemical pActivity 8.32)
LAF237: DPP4 (biochemical pActivity 8.32)
TS-021: DPP4 (biochemical pActivity 8.34)
PD004797: DPP4 (biochemical pActivity 8.37); KCNH2 (biochemical pActivity 4.07)
PD004685: DPP4 (biochemical pActivity 8.4)
OMARIGLIPTIN: DPP4 (biochemical pActivity 8.6)
ALOGLIPTIN BENZOATE: DPP4 (biochemical pActivity 8.6)
PD045384: DPP4 (biochemical pActivity 8.64)
PD006072: DPP4 (biochemical pActivity 8.64); DPP8 (biochemical pActivity 4.28); DPP9 (biochemical pActivity 4.55)
PD129378: DPP4 (biochemical pActivity 8.66)
SAXAGLIPTIN: DPP4 (biochemical pActivity 8.72)
PD201440: DPP4 (biochemical pActivity 8.74)
PD201438: DPP4 (biochemical pActivity 9.05); CYP3A4 (biochemical pActivity 4.7)
Teneligliptin hydrobromide: DPP4 (biochemical pActivity 9.1)
